Organism: Canis lupus familiaris
Source: Gene Ontology annotations
Aspect: molecular function
Evidence codes: IBA biological aspect of ancestor; IEA electronic annotation

Genes annotated directly (3):
- SLC1A5 (solute carrier family 1 member 5): enables, IEA
- SLC38A5 (solute carrier family 38 member 5): enables, IEA
- SLC38A9 (solute carrier family 38 member 9): enables, IEA

Genes annotated directly: enables, IBA; IEA (5):
SLC38A1, SLC38A7, SLC38A2, SLC38A6, SLC38A3

GO term: L-glutamine transmembrane transporter activity
Enables the transfer of L-glutamine from one side of a membrane to the other. L-glutamine is 2-amino-4-carbamoylbutanoic acid.
Identifier: GO:0015186
Parent terms: is a neutral L-amino acid transmembrane transporter activity; is a L-amino acid transmembrane transporter activity
Child terms with annotated genes: L-glutamine, sodium:proton antiporter activity (1); L-glutamine:sodium symporter activity (1)
